Transcription factor: NFKB1 (nuclear factor kappa B subunit 1)
Species: Homo sapiens
Database: ChEA3 tissue library, fibroblast
Content: genes co-expressed with the factor in samples of this tissue

Co-expressed genes (299):
TNIP1, ETS1, SAMD4A, TRAF1, TNFAIP3, FOSL2, CSF1, RELB, ZNFX1, SLC39A14, AEBP1, IRF1, ZC3H12A, KIRREL1, HIVEP2, SBNO2, CEBPB, TRAF3, RUNX1, PDGFRB, MBD2, BAHCC1, NFKB2, PALM2AKAP2, C1R,
EGFR, ELF4, COL16A1, ERAP1, OSMR, EVC, PML, METRNL, THBS2, PRRX1, NOTCH2, MAPKAPK2, IL1R1, SRC, TNFAIP2, MXRA5, TRIM8, H6PD, CNOT12, KDM2A, IRAK2, MRC2, LAMC1, EVC2, TNRC18,
CACNA1C, ICAM1, CXCL1, ADGRA2, ARHGAP31, ZC3H12C, ABL1, TRIM25, TNF, FBLN2, SNX9, EXT1, PATL1, CHD3, SOD2, FMNL3, RBMS1, JAK1, ADAMTS2, GAS1, CXCL2, TWIST2, TBC1D2B, OPTN, MYO1C,
FRMD6, RNF213, PEAK1, TPCN1, HLA-E, WIPF1, C1RL, BCL9L, SYDE1, KLF7, LAMP1, CCL2, VDR, CNTNAP1, ADCY3, KCTD11, CTDSP2, ZHX3, CYP7B1, ZSWIM4, KANK2, DAAM2, PPP1R18, ITPRIP, DRAM1,
TNS1, LRP1, PLEKHM2, CTDSP1, COL6A2, NFIX, TTC7A, TLN1, RASA3, C1S, OSBPL5, STAT6, STAT5A, RIPK1, UBE2Z, PFKFB3, MGAT1, ARHGEF40, CSRNP1, AMPD3, LAMB2, KHNYN, GCSAM, YAP1, SETD7,
IL6, KDM6B, SERPING1, ARHGEF11, ANO6, GLIS3, PDE4DIP, C3, MYO9B, MTAPP2, SERTAD2, SPSB1, FBXL7, TYMP, SMURF1, DENND5A, RASSF8, PHC2, APOL6, FARP2, ARHGAP21, SLFN5, ANGPTL2, NDRG1, KRT8P9,
PTK7, STAT5B, RP11-87N3.6, MMP2, NUTF2P5, RAB3IL1, FAM20C, ALPK2, ZFAND3, CCDC71L, LMCD1, JDP2, MYO1E, ABR, COL6A1, ARHGEF2, KIF13A, CFB, FBLN7, IRS2, MAP4, AHR, SAP30L, ADGRD1, SASH1,
PCNX1, TNS3, TRIOBP, BCL6, SPRED2, RAB11FIP3, TMEM119, TAP2, NFIC, STAT3, CEBPD, CH17-472G23.4, ZZEF1, GSK3B, NFKBIA, B4GALT5, MME, SNX33, AHNAK, ATP2A2, VGLL3, COL1A2, ITPRIPL2, VASN, PLXND1,
AP2A2, PLXNA1, CUEDC1, CTSZ, COL12A1, TNFRSF1A, PODN, EMILIN1, COL3A1, PTPRM, TIMP2, CRTC3, RUFY1, CLMP, FNDC3B, ATP8B2, ZBTB7A, MPRIP, RAI1, HIC1, CEMIP2, CAVIN1, APOL3, SIRPA, ARHGEF25,
LRP10, ANTXR1, IRAK3, EGFL6, RNASE8, DAB2IP, PPP1R9B, NR3C1, TAB2, SOCS3, UBE3C, ZDHHC5, SEC16A, COL6A3, ASXL1, MDFIC, MXRA7, CXCL6, MAN2B2, CDC42BPB, BOC, ADAM33, HDAC7, MYOF, FYN,
GRINA, SH3PXD2B, TEAD1, GJD3, CFLAR, NDST1, ABL2, RXRA, DSE, SVEP1, SH3PXD2A, KIFC3, IL1A, NUCB1, RAB11FIP5, NID1, ZNF469, PTX3, MLLT6, HSPG2, RARA, FBN1, BACE2, GPR17, CTIF,
UBXN6, COL5A1, SUPT6H, MLLT1, TRIP12, SNX19, NFATC4, IER3, RP11-958N24.1, PAM, LRCH1, STX5, BCL2L2, CD81, FKBP10, PTPN21, ARID5A, RIN3, SHB, MAP4K4, LOXL1, GNA11, RIPOR1, COL1A1
